Gene list: P4HA3
Species: Homo sapiens
Database: Enrichr library BioPlex 2017
Set type: proteins that physically interact with the named protein or belong to its complex
Resource: http://bioplex.hms.harvard.edu/

Genes (53):
- YEATS4 (YEATS domain containing 4)
- FBRS (fibrosin)
- HASPIN (histone H3 associated protein kinase)
- SCRIB (scribble planar cell polarity protein)
- PWWP2B (PWWP domain containing 2B)
- SATB1 (SATB homeobox 1)
- AGAP1 (ArfGAP with GTPase domain, ankyrin repeat and PH domain 1)
- PDF (peptide deformylase, mitochondrial)
- TSC2 (TSC complex subunit 2)
- ZBTB7B (zinc finger and BTB domain containing 7B)
- KIF21A (kinesin family member 21A)
- MTCL1 (microtubule crosslinking factor 1)
- SLBP (stem-loop histone mRNA binding protein)
- ZNF579 (zinc finger protein 579)
- RBM15B (RNA binding motif protein 15B)
- P4HB (prolyl 4-hydroxylase subunit beta)
- SF1 (splicing factor 1)
- ZNF687 (zinc finger protein 687)
- NFATC2IP (nuclear factor of activated T cells 2 interacting protein)
- VPS72 (vacuolar protein sorting 72 homolog)
- SESTD1 (SEC14 and spectrin domain containing 1)
- YLPM1 (YLP motif containing 1)
- TIGD5 (tigger transposable element derived 5)
- ACTR6 (actin related protein 6)
- FAM120C (family with sequence similarity 120 member C)
- PATZ1 (POZ/BTB and AT hook containing zinc finger 1)
- DMAP1 (DNA methyltransferase 1 associated protein 1)
- SIX1 (SIX homeobox 1)
- DISC1 (DISC1 scaffold protein)
- PEX14 (peroxisomal biogenesis factor 14)
- ZNF318 (zinc finger protein 318)
- UBR5 (ubiquitin protein ligase E3 component n-recognin 5)
- CHAF1A (chromatin assembly factor 1 subunit A)
- WDR33 (WD repeat domain 33)
- NF1 (neurofibromin 1)
- TP53BP2 (tumor protein p53 binding protein 2)
- SRCAP (Snf2 related CREBBP activator protein)
- CASKIN2 (CASK interacting protein 2)
- ZNF444 (zinc finger protein 444)
- BCL2L11 (BCL2 like 11)
- ZNHIT1 (zinc finger HIT-type containing 1)
- HSPA5 (heat shock protein family A (Hsp70) member 5)
- ZNF787 (zinc finger protein 787)
- FXR2 (FMR1 autosomal homolog 2)
- RSRC2 (arginine and serine rich coiled-coil 2)
- ZNF592 (zinc finger protein 592)
- TRPS1 (transcriptional repressor GATA binding 1)
- ZMYND8 (zinc finger MYND-type containing 8)
- PWWP2A (PWWP domain containing 2A)
- MLL4
- FAM171A2 (family with sequence similarity 171 member A2)
- PPHLN1 (periphilin 1)
- SRRM1 (serine and arginine repetitive matrix 1)
